# pentose phosphate pathway (oxidative branch)

Organism: Mus musculus
Source: MouseCyc, ConsensusPathDB

Genes (5):
H6pd G6pd2 Pgls G6pdx Pgd
